Organism: Homo sapiens
Source: ChEA3 tissue library, breast
Content: genes co-expressed with the factor in samples of this tissue

Co-expressed genes (300):
ZNF845, RANBP17, USP37, BAGE2, ZNF254, RP11-382A20.3, ZNF627, WDR89, ZNF564, STYX, DDX6, METTL6, ZRANB3, TLK2, ZNF572, DPY19L4, APPBP2, TMED8, ZNF124, ERCC6L2, MED13, ZNF286A, ZNF761, ZNF616, PARD6B,
BRIP1, RPS6KB1, SAMD15, TRIQK, ZNF252P, INPP4B, TUBD1, ZNF14, INTS2, ATAD2B, ZBTB11, SIKE1, NRAS, CPSF2, KLHL28, MGA, ZNF510, TOGARAM1, TRPM7, RBAK, ZNF484, SRBD1, ZDHHC20, GAPVD1, SACK1B,
CSDE1, METTL25, G2E3, IREB2, ARHGAP12, TRNT1, ZNF480, TSGA10, ZFP1, MPHOSPH9, ZNF525, HEATR6, FANCM, ZFP90, TTC5, NMD3, RNF139, BTBD7, NBN, ST8SIA4, TPTE, SLC25A24, AP4E1, ZNF277, LSM11,
ZNF250, SPOPL, ZNF433, ZNF765, PPM1D, PRELID3B, ZNF148, ALG10, RBM12B, SYDE2, ZNF217, EPB41L5, NCOA3, CCSER1, MCM9, DCDC2, LMBR1, FAM106DP, BIRC6, TRIM37, SIX4, ZNF681, LIN54, SKA2, SPICE1,
ASAH2B, GNAI3, DTWD2, ZBED6, BMPR1A, STX17, ZNF623, PANK1, EPC2, EML1, DMXL2, TYW2, SPTSSB, ZBTB6, RMDN1, TOP2B, KRABD5, BCAS2, ZNF12, CHD6, WDR20, ZNF257, RAB22A, PEX13, SOCS4,
USP46, GAN, DHX40, PTPN4, HECTD1, BRCA2, SCAF8, USP32, RXYLT1, ARID2, SP3, XIAP, ZNF180, PHLPP2, BRWD1, GIN1, ZNF669, CAND1, FAM227B, CSTF1, MTX3, ZNF253, MTERF1, SYTL2, DZIP3,
MAP10, USP15, ATXN7, ZC3H14, TATDN1, ZBTB37, MREG, HACD3, TTF2, ZFP62, SPAST, FAM171B, PLCG2, B3GALNT1, ZFYVE16, THADA, AC136289.1, PPP6R3, CEP15, PFDN4, DDX43, TYW5, ZNF451, GTF2E1, MIER3,
ZNF780A, H3C6, HENMT1, TBC1D12, SMG8, MATR3, ZBTB24, EIF4B, ADAMTS19, VIRMA, RAD51C, DDX18, CFAP206, SPPL2A, QTRT2, TET2, DMRTA1, ZNF718, ZNF280C, ZNF708, C3orf38, THUMPD1, THNSL1, ZNF267, SLC2A3P4,
NRCAM, ZZZ3, AC092881.1, GNA13, GALC, ZNF816, SPATA7, SLC25A51, RNGTT, ALMS1, ATP9A, PSMD6, ZNF140, H3C8, PUS7L, FAM185A, DTD2, ZNF732, MAP3K2, STAG1, ASB7, OR8D1, CTD-2245F17.3, DNAJB14, NOL11,
PLLP, MTPAP, LRRC58, VMA21, ZNF714, ZNF772, ZNF225, RNF115, CLPX, GEN1, RP3-382I10.7, CLTC, EIF4E, MOCS3, SLC25A40, CCDC83, PHACTR2, PRORP, FUT9, BRCA1, CEP78, ATMIN, SETX, RAD54B, SLC25A30,
KICS2, ARPP19, RAB33B, CDC40, H2BC6, ZNF619, TMOD3, SPECC1, ZNF234, FBXO21, AFG2A, ZNF724, NANP, PHTF1, RALGAPA1, FAM217B, OTUD6B, USP6NL, TMX1, MB21D2, PAWR, GVQW1, BAG5, RPE, PLCB1,
PGBD2, THAP6, WDR5B, ABRAXAS1, GPHRB, RIMBP3, COIL, EPHA6, CCDC162P, DCAF13, NUCKS1, TMEM184C, THAP9, NRIP1, GSTCD, ZRANB1, SYT10, SCAMP1, STAM2, AP4S1, H1-5, DCP2, H2AC21, ATG2B, SBNO1

Transcription factor: ZNF624 (zinc finger protein 624)
